Organism: Homo sapiens
Source: ChEA3 tissue library, muscle
Content: genes co-expressed with the factor in samples of this tissue

Co-expressed genes (300):
CAPSL, RP11-1K3.1, MSGN1, VN2R19P, H2BP2, DNAJB5P1, RP11-342F17.2, RP1-261G23.4, RETN, RP11-347H15.2, TMCC1P1, HBZ, RP11-589N15.1, RP11-729L2.2, LONRF2P2, MARK3P3, EXOC5P1, PRSS57, AC006427.2, PCMTD1P7, OR7E148P, RP11-511I11.1, RP5-874C20.8, TRGV10, FDXACB1,
RP11-475E11.9, RP11-259P6.3, F9, RP5-1132H15.3, GSTA9P, HPCA, CTD-2213F21.1, C10orf55, CR1L, AC010522.1, C9, SCGN, ZSCAN23, RP11-318A15.7, XXBAC-BPG248L24.12, CYP2D7, FRMD7, AL358852.1, FRMPD2B, SEPTIN7P3, PMS2P2, AD000671.6, RP11-567M21.3, SMIM21, KLHL35,
RP11-301M17.1, C2CD4B, ADGRE3, PANO1, RPS3P7, CCDC134, SDR16C5, P2RY12, CD80, CTD-2349B8.1, FOXD4L1, C8orf44-SGK3, IL23A, CCDC188, CHST8, TEX22, CCDC142, HOXA10-HOXA9, AC003002.4, SFTPA1, ADGRF3, EPHX3, C19orf44, RFESD, GYPB,
ACTRT3, RP5-875O13.7, POU3F1, RP11-490K7.4, C19orf81, UBTFL11, THAP12P7, GFRAL, TRAM1L1, P2RY13, AC018755.18, RBAK-RBAKDN, RP1-169K13.3, RBM14-RBM4, TRMT10A, RP11-488L18.4, DNAI7, NPM1P14, ARHGAP11B, KCNJ1, CYB5D2, H4C9, CYP2C8, RP11-74C1.2, H1-12P,
CTD-2554C21.1, TEFM, RP11-744K17.8, PMS2P7, IP6K2, RP11-174O3.3, ZIC4, B9D1, CCDC89, MAGED4, NEMP2, CDC42SE1, RP11-342F17.1, ATL1, CATIP, NEK8, ZNF311, RP11-1305N21.3, GPR156, FUT2BP, SMG8, SLC16A14, S100A12, PAQR5, PGAM1P5,
QRICH1, DNAJC17, H2AC12, ABCB5, H2AC25, KDM4D, BTN2A3P, RYKP1, AGAP14P, SLC9B1, AHSP, H2BC6, RDH5, WRAP53, BIN3, HSD17B7P2, DDAH2, METTL14, CDPF1, CETN3, UST, TUBA5P, CCNB3, ZNF628, POP4,
RPS3AP12, MTCO1P11, DLX3, RANBP1, AC008686.1, TTPA, HPGDS, SYS1-DBNDD2, BCL10, ATRIP, VSIG8, TUBBP1, RBMX, TEX56P, ZNF696, NOP58, RP11-834C11.7, BPIFB1, AC104389.1, ZBED8L, AC007906.1, DNASE1L2, HBE1, PSG11, CTD-3105H18.16,
SCUBE2, DKC1, GYPA, MRPL55, WDFY2, HES7, WBP1, AC003002.6, RTL1, CEP170P1, PABPC5, CTD-3092A11.1, CCAR1, JHY, PPP4R3B, H2BC18, BOLA1, C14orf119, CCDC28A-AS1, TRIM62, GNL3, ODAD4, ANKRD34A, SEMA4A, H2BC15,
CEP83, RPL21, SYCP3, GSTCD, ARHGEF40, ZSCAN5A, ZNF317, BBS12, LBX2, LNP1, ZNF582, H4C16, RAB4B-EGLN2, CTD-2245F17.3, TRO, SOX3, ZNF2, GDF9, EFHB, TMEM107, LRRIQ3, NOP56, RP11-724O16.1, HEMGN, RP11-701H24.9,
ARB2A, RP11-613M10.9, CTC1, GBP1P1, BTN2A2, GRM3, SNX17, H3C6, CACYBPP2, DAZAP2, TMEM79, SLU7, TBC1D23, CFAP119, ZNF730, ZBED8, UNC50, C12orf57, CCRL2, AGTR2, RP13-104F24.1, CCNG2, AKNAD1, ARHGAP19-SLIT1, SNHG33,
MFSD8, PSPH, METTL1, CSKMT, HDX, ELMO3, NPHP3-ACAD11, NCF1B, SHF, TRIM16, HYAL3, TMEM267, TCEAL8, TAF10, H4C11, FRS2, UBAP2, RPP30, SDCBP2, KRABD1, ARHGAP24, SEPTIN7P9, SLC27A2, TMC5, H2BC7,
PCNX2, RP11-43P5.1, CCDC61, JAM3, DDX39B, CFAP20, CHIC2, DBP, TBC1D19, MOB1B, FAM180B, LRRC37A9P, RP2, H2BC12L, SCAND3, ZNF763, PRSS53, DEMA1, SARDH, MTERF2, TMUB2, MICAL1, CH507-9B2.1, OR7E13P, ZNF566

Transcription factor: ZNF474 (zinc finger protein 474)
